Organism: Homo sapiens
Source: Enrichr library Jensen TISSUES (part 2 of 4)
Set type: genes or proteins expressed in a tissue or cell type
Resource: http://tissues.jensenlab.org/

Genes, continued:
STMN4, KCNS3, MAOB, ZNHIT6, SURF1, ZNF84, LAGE3, NDUFA3, LPAR5, WDR77, ZC3H6, NRBP2, GFI1, VCL, JAG1, KRABD1, FAU, SNX19, PLK5, LAMA4, CEBPZ, TNIK, COL18A1, STAT4, IQSEC1,
HIP1R, RPS6KL1, TMC1, PSME3, PDE5A, GTPBP8, PCMT1, MRPL36, AKR7A2, NOTCH2NLA, ABAT, EIF4G2, EIF2AK1, PAPLN, OGFR, THUMPD2, STAMBP, HNRNPA2B1, SIGLEC5, RBM22, CIT, ZNF608, CSF1R, CTCF, APOL2,
SENP3, OR51E1, SNAPC4, CYBC1, MYL6, H2BC11, DHFR, NTAQ1, ESPL1, AKAP1, BDH1, P4HA2, RORB, ORAI3, YIPF4, ALG12, TRIM14, DGKZ, AMELY, ADH1B, USP31, MRPS14, CSNK1D, PTBP1, ITIH3,
CDC5L, SNAI3, SYT6, FAIM, CHLSN, HAUS1, CIP2A, LINC02898, RGS22, APC, GABARAPL2, ACP6, PSPH, SCNN1D, LRGUK, PRKAR2A, ASPDH, TYSND1, ZW10, SERPINA3, TEX47, MLIP, DAAM1, SLC38A6, YP010,
CTSA, SRSF5, SLC10A1, PROKR1, ALAD, CES4A, PDZD11, ZNF518B, MPHOSPH9, BARHL1, PCM1, SERINC5, NUDT1, GTF2F1, CCS, SMCO2, LGI1, MAGEE1, RARRES2, KLF5, LFNG, SGTA, WDR36, SYT17, USO1,
WDR1, CLCN2, SNRNP48, SYPL2, RESF1, MYB, PXN, LDHAL6B, PABIR2, DCUN1D3, BTRC, AIFM3, UNC5CL, KDELR2, HHLA2, GRK5, SLC60A2, ZSWIM2, RPS23, DNAJC7, NRAS, PSMB1, ATP23, TCERG1, CCZ1B,
PYHIN1, ENTPD4, KHDC3L, RUBCNL, CAPN1, NFKB1, MEGF11, ACAA2, PLA2G4A, EBAG9, RNASEK, CUEDC1, YJU2B, BAG3, SMAP2, NUTF2, DBN1, NPPC, PDXK, REV3L, LPIN2, ATAD2, CFAP96, CNBD2, S1PR3,
WDR33, C19orf18, GOLGA6B, INTS8, GSTA1, PBX1, MPC2, PHF21B, TMEM255B, PDS5A, PLEKHG2, PRKAB2, FKBP4, PMS2, ARHGEF11, MAK16, HSPB2, H2BC3, RBMS2, RSL1D1, CYP46A1, MST1, PGD, AP1M1, NOP58,
AGAP7P, DHX36, GOLGA8R, UAP1L1, MED31, KAT2A, CCR10, BIRC8, LIPJ, DNAJC18, LARP4, AIRIM, NPHP1, LRIF1, IFITM1, ITFG2, GSC2, SLC25A30, BMX, OSBPL11, MED8, UBLCP1, SRSF9, RBM27, LEMD2,
KBTBD11, BASP1, CCNL2, BIRC7, SMIM2, PTPRF, UVRAG, CCDC86, AKAP9, TAPBPL, IGF2BP2, RTN4RL2, TRMT9B, AK4, NUDT15, OFD1, SKIDA1, MCM2, SOX30, POM121, RRH, MLX, ARL2, SF3A1, SNRNP70,
PHF6, LRRC72, PGAP1, YY1, LILRA4, MMGT1, KCNA4, PPP2R3A, ZNF367, LIAS, ABCC10, LRRC3, VPS50, GPATCH2, ARHGAP1, GRAMD2A, LRCH1, FCGR3A, LYSMD3, RXRA, RPL41, HSPB8, C1QTNF7, GIMAP1, PHYHD1,
MFAP1, IL2RA, DCAF5, NPAS3, HBEGF, NDRG4, ARVCF, EMX1, SPMAP1, SBDS, TRNT1, MARCHF1, GYPA, B9D2, SPATC1, EGR4, MAP6, MATK, TAF10, KRT222, IL37, ECI1, CASP4, CYP2E1, ITGB4,
FAM182B, FNDC1, KRABD3, COMMD10, TEX14, GALNT8, ZNF701, CBFB, XTBD1, CNTN2, ACSBG1, HOXB6, USP4, KLF15, RESP18, FAM120AOS, TAF7, CNTF, ERBB4, PRRC1, CYP39A1, VAV3, SQOR, LOC728741, SCIN,
WNK2, SHFL, UBE2V1, KIF13B, ARID3A, UFSP2, DDX43, TATDN1, KDM2A, CEACAM7, CEACAM3, UCHL3, PDXP, MMP16, PKD1L1, SCRN2, TMEM231, OR5T2, TMEM138, HSPA13, MELTF, PGAM4, PAK1, DEFB131A, MSR1,
TUBGCP3, NEUROG3, PPP4R2, PFAS, PLXDC1, SMARCE1, CTAGE8, CACYBP, FAM171A1, MANSC1, HOGA1, DDIT4L, MAS1, PDCL3, C2CD2, ZNF776, TOPORS, BPHL, PGAP4, GJD2, KLHL42, PKHD1L1, MINDY3, GLB1L2, CMC1,
ABCE1, IKBIP, PPM1E, ATP6AP1, STK4, CPSF3, SNN, DCTN4, PARP14, GALNT2, ADCY1, PILRA, DAG1, TMEM143, GSTM4, KCNRG, DENND2C, FAM156A, EXOC3L1, SPATA2L, ACCS, SLC8A3, ZNF831, GBP2, EMID1,
ZFHX4, TTC16, SFPQ, RPP38-DT, SLFN11, SMPD1, DIABLO, GPX8, TMED5, PDE4DIP, CFAP157, FMO1, IKBKG, CCDC122, TSPAN31, STC1, PENK, URB2, PRKCD, DHFR2, IL18RAP, FCHSD2, THEM6, ATP6V0D2, ITIH5,
DNAJC19, SIL1, NEDD1, MLF2, LRRC73, UFSP1, ATP9A, ZBTB24, PHF7, CRELD1, TMEM258, RGS14, HSDL2-AS1, LLGL2, CENPV, CCDC68, BLOC1S6, MMP26, SHISA5, APOL6, MUC2, HBA1, YG018, POMZP3, IL5RA,
SDHA, FAM153B, BBLN, MAN1A1, CHRDL1, FAM169BP, PSAT1, GALNT18, RPS6KB2, CEACAM6, MCM3AP, FAM120B, IRF2BP1, CWC27, CDH10, EIF4G1, RBM26, C8orf76, FES, RASGEF1A, SIRT4, HTR1A, RET, TRAPPC9, RNF44,
WNK1, DVL1, TMEM106C, ADPGK, CHN2, KLHL7, ARMC7, PIP4P2, FTL, LKAAEAR1, TSPAN33, NOXA1, OLIG2, YEATS2, ALS2CL, GPR21, PABPN1L, NSRP1, YAE1, PEAK1, QTRT2, CARD8, ATP5MC2, ATP6V1A, WDR49,
PKIG, ZBTB17, HIBCH, AP5Z1, PIGL, CRTAM, TAS2R1, C1orf159, LGI3, OBSCN-AS1, ZNF449, SNF8, EIF2S1, COPS2, CCDC27, MYLK, SPAG5, RNF10, GOLGA5, PNMA1, SUOX, IL11RA, PPP4R1, CDR2, NDUFA12,
RFC4, H1-8, NARS1, STAT2, ZNF8, SLC2A7, GATC, HECW2, CYSLTR2, DDX47, HERC3, PPM1G, EMC2, DOK6, HSPH1, FOXD4L3, SERPINB5, MRE11, ABCB4, JARID2, HSPA8, BCL9, NUP42, ARFGEF1, ZNF436,
MFSD6L, TBK1, TCAF2, DMBX1, VPS9D1, RPS5, CD163L1, KIF1B, SIX2, SP6, HMGN1, USP9X, KATNBL1, AP3B2, PGPEP1, CYB5R5, EVL, ASB1, MED19, FAM227B, TRIM11, PRKCZ, LINC02089, UTP25, HIBADH,
CFLAR, NREP, SUGP1, ATP1A4, CAPN13, SCRG1, ANAPC5, FUT5, HCK, PPP1R9A, MBD5, ELP4, AZI2, PDHA1, RP9, SMARCC2, SLC38A4, CYB5R1, ABCB9, ZNF507, C17orf58, COX5A, UBE2L3, ESF1, MISO1,
ZNF609, SELP, BLTP2, FAM222B, IDH3A, NOL6, DENND2B, LRRC63, ARHGDIG, RHPN1, CFAP70, MMRN2, FOXN1, PAGR1, CPEB1, IL10, PKP1, RBM45, PPP4C, PAX9, MSRB3, GMPPB, GEMIN2, MYC, PPFIBP2,
IDH3G, TBC1D8B, CRYZL1, GPRIN1, CDH1, GCSH, RAB17, CTPS1, PGAM1, FAM78A, DNAJC1, LIAT1, XPO1, SART3, HIVEP2, MAP3K20, ISLR, ALOXE3, PSMC3, PPP2R1B, SGPP1, MYO9B, AGAP5, NACC2, PREX1,
RPL35A, TAF7L, LRRC23, DKK1, SIPA1L1, RAB15, HOXB3, POLE2, ARMC10, PDE11A, STAT3, DNAH10, JUND, MGAT4A, PSMD7, FAM117A, NRDE2, MPHOSPH10, HOOK3, EPHA2, RPL39L, SRSF10, VDAC2, ZNF233, GLOD5,
BLOC1S1, TXNIP, PITX3, XKR3, ATP5MC3, OR5L2, ADK, MYO1C, NEDD9, PCYT1B, RUNDC3B, KANSL3, RPA2, GTF3C6, MRPS2, B2M, SSB, DRC3, SUPT20H, TMEM176B, HDAC10, AP1G1, IFRD1, RSL24D1, MYOD1,
SMPD4, FAM167A, SLC12A2, CPSF7, ANAPC1, ZDHHC15, GATAD1, CLRN1, ZBTB34, ATXN2, TMEM156, TNPO1, SLC7A14, GABPB2, THAP9, METTL26, IRF2BPL, SDCBP, STRIP1, H2AX, E2F2, SRPK2, SLC6A8, EXOC1, EARS2,
PSMG2, DBNDD1, NAP1L1, SLC12A4, H2BC5, LRRN1, EFNA4, GSK3A, CUL3, ARHGEF5, CCDC7, SIX5, SUMF2, KRT15, GTF2E2, MASP2, CENPU, ZC3H7A, MRM3, MYO5C, SARS2, VDR, RCHY1, ZKSCAN8, GUSB,
PLAAT1, SNORC, RASA2, BRI3BP, LYNX1, NUAK2, XYLT2, SPATA7, NCOA5, ARRDC4, TNRC6A, HMGN2, ACACB, RUSC2, KPNA2, NDST1, CTIF, CCDC134, PIK3IP1, TIMELESS, POGLUT2, ASPHD1, CHORDC1, RHPN2, TAOK2,
PAPOLA, STARD13, NUP58, CD1A, NUAK1, ADCY6, B3GAT3, GIMAP7, NUP93, ATP5ME, ERP44, ZCWPW2, CCDC66, ABRAXAS1, SNX8, CD33, WDR89, ANKS1B, FERRY3, PTER, TDG, PARD6B, TMEM230, TOMM22, INKA2,
OMA1, OR4C15, REC114, NEMP1, B3GNT3, MANSC4, DDX19A, NIBAN1, MIR9-1HG, MMADHC, ALG10B, PTGR3, TAAR1, FAM221B, ARHGAP20, GPR19, RUSF1, ECM2, FILIP1L, ANGPT1, OR10Q1, COPE, ZDHHC12, PEX1, PODXL2,
SDC3, ST3GAL6, IL1R1, FAM184A, SNAP29, EIF3CL, OTUD3, OCIAD2, RBBP8NL, PLK2, SCIMP, GEMIN6, MIB1, GSTO1, B4DUG6, GRSF1, KDM4D, TRIM22, CDKN2AIP, RALGPS2, GLT1D1, SMG8, CACTIN, PKIB, DNAJB12,
LCMT1, SLC9A6, SCAMP4, CLSTN1, PLOD2, PVALB, FCRLA, EOMES, FCRLB, POU2F1, YPEL1, COG7, SLC29A2, PRXL2B, NASP, SCRN3, JMY, ORAI1, LMTK2, C2orf80, OBSL1, ACVR2B, TGDS, DNAL4, PSAP,
GAK, KCNJ2, ERCC4, CISH, CLDND1, DDX49, CASP7, EFEMP2, CYP24A1, RBM46, KBTBD4, TIMMDC1, GLCE, BLM, PRR16, MRPS15, MED6, POTEF, LOC152586, PPM1L, EIF3I, UCN, HSPA12B, CFAP36, RPL9,
ST3GAL2, SMARCC1, RAB5C, CEP192, KRTAP23-1, UTRN, APAF1, XIAP, CDK2AP1, TSHZ3, LMLN, GRIK1, TTC7B, ERC1, PSMB5, PTRH2, UBQLN1, RIOK2, CCL2, SEC22A, PTGS1, ELAC2, CDK9, RPTOR, FRG2B,
PHC2, DEF8, CDCA2, PDC, FAM78B, GOLGA6D, LRRC40, TMEM229B, SH3GLB1, ZNF573, VEZT, R3HCC1, SAA4, LRRC7, MRPS22, FAM27B, COX6B1, CAPN10, ANKRD30B, GTF2F2, TPM4, RIPK2, FNTA, PSMA2, SLC7A3,
BTF3L4, GOSR1, NCBP3, ABCC11, CSTF1, RNF216, MACC1, AJM1, GNE, KLHDC4, SLC35B2, PRPF4, EXTL1, EPB41L3, FN3K, SPG11, RO60, WEE1, PPM1M, CLOCK, GAPDHS, ZIC1, OR13D1, RTP3, GTPBP10,
61E3, CDC25B, STX19, BRF2, RAB23, PEX16, ERBB3, AARD, GALNS, COPB1, TTLL6, ACSM1, MAFG, OSM, NLE1, RFLNB, CDC42SE1, MAP7D3, LL0XNC01-19D8, GLI3, AK7, F5H898, TIAM1, H2AC19, MRPL32,
DAB2IP, HSBP1, ASAP2, COX7B, LARS2, HS1BP3, MAB21L3, ABCB7, CD300A, HTR4, COX7A2L, TRIOBP, REN, CALHM5, TIPARP, TLX2, ZAP70, ST6GALNAC6, KDM1A, GEMIN5, UQCRH, TRIM55, PDGFB, SPOCK1, LOC100652824,
NACAD, MEI1, RBBP8, SIRPB1, TKTL2, ZNF329, MAPK1, KCTD19, GFER, COA1, CSKMT, LRP12, BLACE, CRTC3, QTGAL, ZBTB14, MFAP3, POPDC1, LCP2, THRSP, CRTAP, SPX, USP2, VAPA, MRPL42,
GALE, WBP4, POLR3B, RBBP9, ZSCAN21, GPX2, TRA2B, CDH6, PSMB2, FLRT1, ADH5, CDC20B, TJP1, RXRG, RPL28, ARHGEF16, UROC1, FCHO2, COL24A1, MRPL14, SAV1, C19orf25, ABCD2, CDKN3, CBX2,
SIGMAR1, GOLGA6C, TIMM8B, ATXN3L, ZNF135, MTRES1, SMARCA1, TSHR, RPS27L, PCBP2, CALHM4, TLK1, ASCL3, COASY, POU3F4, PYM1, ARHGAP21, BLNK, FBLN7, NKPD1, CD81, LIN54, NT5C3A, TBC1D21, CHTOP,
PKD2L1, MRPS18C, FKBP9, DNAH9, ZNF749, AXDND1, SHMT1, BET1L, GSN, ATF7IP, PHC1, A8MUH5, YLPM1, TTF2, SCAF8, FRMD4B, NLK, ARLN, CLDN3, SLC6A7, ZNF649, PHB2, ERGIC3, RIMKLA, HRH1,
ZC3H12A, CCDC90B, DYRK1B, RPL3L, CKMT2, MAGT1, IL36RN, SPTAN1, CASTOR3P, AGAP2, LDOC1, PPP4R3A, RAB31, SGSM1, PSD4, PLIN3, DIMT1, OR6K3, DIP2C, RBM17, AHDC1, NAA16, TAF1, ARHGAP17, KCNJ11,
YBX1, RIC1, MCF2, DNMBP, UMODL1-AS1, VIRMA, EIF2AK4, CPLANE1, PCDH1, ANO2, ALDOA, LRP6, RADX, SLC6A9, SUCLG1, AKR1C3, IFI44, SLX9, LELP1, SYT10, CFAP141, STMN3, MSRB1, DNAH6, NCBP1,
QRFP, H2BC17, MKKS, INSRR, SNRPA1, NTMT1, FERMT1, FOSB, RAD17, CAPN14, CCDC154, KLK14, GNAT2, UQCC4, BAMBI, TCF12, NDUFV2, TTN, CCR6, NRCAM, C9JYP6, LAMB1, YI029, PTPRD, PLEKHS1,
ATP6V1D, RAB25, HTR1F, CCRL2, RPL13, ZSCAN20, NUDT12, SPATA31H1, CDC42EP4, MFN1, FBXO6, CSTF3, MPEG1, GRAMD1B, EIF2AK2, HNRNPLL, CCNE1, PHF10, FIS1, PLAA, KIF21B, GATD1, BRIP1, RPIA, SHKBP1,
ZNF544, PRKX, DYNLRB1, NAGLU, PRR29, GPRIN2, TOM1L2, PIGH, GRID2, DNAJC8, TRAP1, SLC13A3, SERGEF, SLC25A25, MPP2, GRIK3, MTTP, SLC15A4, DYNC2I1, PRTG, CHODL, CCDC182, HEMK2, APCS, AP4B1,
SOBP, IL17RB, UBR7, PPP1R2, ADPRM, MRTFB, DUOXA1, NECTIN3, ZNF638, RAB12, SPINDOC, LRFN2, INSM2, CYP4Z1, BPIFB6, DLG1, DNAAF10, ZNF428, RNF130, CHST15, RTN3, SPEN, FDPS, PSME1, CCDC38,
TMED2, DOCK8-AS1, ABHD13, NAXD, MSRA, PTGES3, SLC35A2, CDKN1B, ITGAX, SPSB3, HNRNPH1, PCYOX1L, TBX4, GAR1, SMCO3, ARHGAP35, PCBD2, USP42, ADORA3, TANK, MAGEB1, LY75-CD302, CREB3L4, GRPEL2, NBN,
UHRF2, SRPX2, BMP2K, CRYBG3, MEF2A, REDIC1, LYSMD4, STARD10, MAPKAPK2, VPS25, MRRF, SPDL1, PHF23, TTC32, MID2, DPYSL2, DPCD, SEPTIN5, CCSER2, NBPF6, RPS3, HECTD1, KCTD9, ZNF665, TRUB1,
ZBTB33, KLF3, FSIP2, TTC8, PLEKHA4, TRAPPC3, FLYWCH1, UCKL1, ARL16, PARPBP, TAF13, E2F4, FAM110D, GET4, CHRNA7, RPAP2, CSDE1, TMC5, AP3M2, NIN, STK17B, TRAM2, FXYD2, TAF4B, FBXO11,
UGT8, SPDYC, RRAGB, PLD3, LOC100128264, P2RY1, LRRC37A2, MEIG1, C14orf119, MYOC, C1orf52, SLTM, RAPGEF1, RAD1, ESYT3, SMPD2, SYT12, TYROBP, PIK3C3, CAPN6, SDHB, LINC01560, ADD3, FSTL4, ACTA2,
PRAC1, BHLHA9, NIPSNAP3A, ADAMTS20, GPR150, SLC10A4, NKX6-3, BAIAP2L1, KLHL14, RNASE9, RAD9B, MAPK8IP1, FDX1, PRSS54, PSMD8, RGS16, TBX2, CLVS1, TESPA1, PDLIM4, WDR55, ZNF362, P2RX7, MIR1-1HG, MEF2D,
COL12A1, PTPN7, SIRT3, FADS1, PEX13, EIF3J, ITLN1, LRCH3, CCL17, ZNF473, TRIM56, NKAP, SUMO1, MAP3K11, FBP2, TUBA4A, RILPL1, MBD3L1, IL36R, HRK, TCEA1, VGLL4, CRYBG1, TOPAZ1, TRPM5,
ROMO1, RARS1, ERMARD, COX4I1, NHERF1, TGM4, STAG1, ATG13, TNFRSF21, LRRC8B, CRX, ZNF439, TMEM237, POLR3C, NDUFA9, PALMD, TMEM255A, PABPC3, HBB, RAB7A, TBCC, CHD1L, FCRL5, PTGER4, PTGDS,
LCN8, LINC03042, GNPTG, CDK4, MTHFD2, IL24, BCKDHA, DICER1, B3GLCT, PLEKHD1, RBBP5, RRP8, PTPN6, PAQR6, SNRPD3, GFRA2, SIGLECL1, CHRNB3, SCN2B, CYB5R2, TMIGD2, RNF43, LRRC15, OR4K15, ZC3HAV1,
EIF3C, MCRS1, HOMER1, LMBR1, DNAJC2, RTN4R, RBP5, WNK4, PURG, MYH11, TMEM18, KIAA1549, CDT1, CDK16, HADHB, REG4, ABCF3, FANCG, VPS51, LGALS8, TNN, CRTC2, NADK, RBFOX1, LUM,
RPL5, CYP2U1, CDH2, DNAJC9, SHMT2, HESX1, WSCD2, RPS28, CLASP1, STRAP, TREML4, SIM1, ACSS2, TAF15, SLC2A2, TNRC18, EMD, RETSAT, ZSCAN18, MLF1, GAS6, UBN2, DNAJB6, DDT, AGMO,
POGLUT1, ETFBKMT, MPL, COA5, EIF1AY, CLCN5, C21orf140, DNAJB14, PGBD3, ADAM2, PLA2G15, GALNT15, ZNF569, WHAMM, CEP126, MDM2, ARHGEF26, EFCAB12, STARD3NL, ANK1, TUBB2A, FOXO1, MT3, NUP43, VCF1,
SPOCK2, NDST3, YARS1, NECTIN2, YK019, TAGAP, PPM1J, CPD, ARHGAP12, AP1G2, ASB8, HK1, ZNF623, UNC13B, TXNRD2, RPL36, CBX5, ZNF85, LENEP, TBC1D26, ERBB2, ZBTB1, VTI1B, RIF1, TLN1,
IL17B, AADACL4, ZNF516, KHSRP, MATR3, OPA1, TM9SF2, CPT1B, PCK1, FUT4, RBM47, WNT9A, C7, NPC1, MARVELD2, CNTNAP2, PLAAT5, GCH1, UGCG, COX6A1P2, GSTM1, ACIN1, ECE1, CDKL4, PLCG1,
CLK2, IGBP1, CYP4F2, FMO3, SUCLA2, CCDC34, FCHSD1, DNAI4, CFAP107, DNTTIP2, LOH12CR2, MRPL18, MELK, MGP, RAB20, ATIC, QRICH1, IL27, ZC3H4, TCOF1, CALHM3, SOS1, EHBP1L1, ARHGAP33, ERRFI1,
SRGAP2, SLC17A7, MYOM3, IQCB1, APBA1, CFAP46, DIAPH3, FAHD2A, ZDHHC5, HECTD4, ZSCAN2, BCS1L, CBX6, SYK, GUK1, IRX1, LRRC8C, FSTL5, SYT13, RUFY1, MAD1L1, AIFM1, GPR132, CYTH1, GBP5,
ARHGEF1, TBC1D19, TMEM131, IQGAP2, IGF2R, SIX4, IGF2BP2-AS1, CHTF8, H1-2, SEC24B, CSK, SPTLC1, FAM3A, MAML1, RCBTB2, KIF16B, MAPK8, FANCL, LASP1, CSPG4, SHISA4, FAR2, UBE2D2, SDS, TEX35,
MRPL13, FOXD3, SYT11, NIT2, METTL8, RPL31, GPR137C, PSKH2, STAT6, PDIA4, UTP4, TMEM87A, STXBP6, C16orf89, NLRX1, AKR1B1, PGLS, ADGRG3, ATP2C1, KAZN, SLC39A3, PCDH11Y, CALB2, PCDHAC2, RPS6KA4,
PLA2G10, FAM120C, HAO2, LRRC8D, TRIM64C, ADAMTS4, ARMC3, NOBOX, RNF113A, HSPBAP1, ITPR2, MAP2K3, EXD3, ARHGEF3, AHSA2P, PINK1, EIF3H, CPAMD8, MRPL19, FSD1L, RNF186, CLDN9, GRK6, HUWE1, KCNJ8,
PMPCB, DHX30, SRD5A1, CDKAL1, IL33R, XRCC5, GBA1, MARK2, GNAI2, HSP90AA1, GALNT12, GRN, PIGG, ANGPTL1, CASTOR2, TCF21, H2BC26, CARD14, SLC22A25, MTX1, ZNF142, DGAT1, STPG3, TSC2, ARC,
RAB5B, SLC47A1, PLEKHA5, CMTR1, PSENEN, GRIK1-AS2, TIMP3, LARS1, PRKCI, CNTN5, PDHA2, WASHC2A, SLF1, C19orf12, NR2F1, ATP13A2, ABCB8, PABIR1, SLX1B, SLC38A7, IL5, FLNB, PLAC9, P2RX4, ACTR6,
ADAMTSL3, LRRC37A, TRPM7, NPR1, CES5A, HDDC2, ANGPT2, PARN, FITM1, KLHL35, SOX17, RFTN1, TNFRSF14, FOXK2, IRF1, TAF8, F8WER4, EVI5, ARHGEF7, CDCA8, PGAP3, SPIN1, FASTKD4, SRRM1, PRSS55,
SDE2, NDUFS5, MSX1, ZNF470, SDHAF3, FBXO31, FOXF1, CYREN, SLC35F4, EIF3L, CYRIB, ST3GAL1, MRPS31, PSMD10, TAF5, BRCA2, RNF122, Q8NAX6, WDR35, FAM111A, NSMCE1, MLXIP, CPNE3, VANGL1, DIS3,
MYO5A, ARPC5, PIGU, CALHM2, GFUS, PDCD10, ABRA, ABCA5, CCR9, YES1, ATRN, LCLAT1, TXNDC2, RHEBL1, AASDH, CCNT1, PPP1R12C, CTBP2, RADIL, REXO4, APOH, SLC22A23, LIPA, DLEC1, BTAF1,
OXSR1, TNFRSF13B, PRODH, VMA22, DUSP22, KDM6B, ZNF16, TRAIP, PRDM14, A2M, PALB2, YWHAB, RMI1, HIVEP1, REXO1, VKORC1, CFAP251, HSPG2, H2AC8, VPS28, AFF3, MIDEAS, TMIGD1, SNRPG, OSTN,
FKBP1C, METRN, OTP, HNRNPL, CAMKK2, ATP6V1E1, YTHDC1, SNRNP25, SEPTIN4, SMCR8, COX18, ACVR1, ME2, LHB, DNAH17, MORF4L1, PCDH18, DAAM2, COPB2, WNK3, CTSF, TRUB2, B5MC12, ARAP2, HACD2,
TM9SF4, PDGFA, FAM81B, PREB, CCDC127, FLVCR1, SCGB1D2, RRAS, M1AP, SRP68, UCP3, PELI3, NEUROD1, RHBDL1, MRAP2, EDN1, LRRC31, SNRPD2, IL36A, NPY5R, NCAPD3, WDR26, ATP6AP2, ZNF354C, L1TD1,
PRORP, EYA2, RPA3, KCNH6, MUL1, GPR155, TRIM46, MINDY1, BRMS1, PLEKHA6, ABHD8, PNMA8B, HIPK4, ARHGAP40, SRM, PGK1, LRRC61, KEAP1, MKX, ARHGEF2, MSTN, FAM162A, MERTK, ZNF487, CIROZ,
ZNF672, EIF5B, EXT1, TSR1, PLEKHG5, GATA4, JMJD1C, RIC3, EVPL, MKLN1, BTN2A2, RELA, BEX1, WDCP, FIBCD1, CTDSPL2, CCDC116, ZNF804B, ACKR3, LPP, MUC5B, SNTA1, NELL2, QPCTL, MCM6,
WBP11, ADAM29, DZANK1, ACOXL, RAP1GAP, SENP8, DIRAS2, RNASEH2B, CWC22, PLA1A, MARCHF4, RNF19A, TMEM126B, ESAM, HCFC1R1, MXI1, PRKAB1, RANBP3, SLC39A5, USP49, LARP4B, VEPH1, MAPK3, ZNF746, OVCH1,
HSF2, TEX9, GPR27, DLEU1, RRAGC, CDKL5, ZBED4, C17orf78, UCHL5, DHX29, PSMA8, POC5, HENMT1, PCYT2, SLC6A1, FBXW9, MTG1, C22orf15, TMEM219, XAF1, OTULIN, ZNF25, CSRNP2, TRIM38, IRF2,
ACYP2, NAXE, NUP210, PTK2, TPK1, WDR87, DIS3L, PCGF1, ADAT1, PRAG1, PTPRCAP, DRC10, ARG2, ALDH4A1, PFKFB3, BAK1, NAA35, PEAK3, SAXO5, SH3GL2, CEP112, FKBP15, UBE2H, VEGFD, ST6GALNAC4,
CNPY1, AGTRAP, ERCC2, ST6GALNAC1, KLHL36, CDH12, RMDN2, ZNF322, HTRA1, DTX3, ITSN1, MAP3K12, HDDC3, SAMD15, INSR, ENTREP1, TRPC1, CIB2, ZFAND6, COA3, FBXW7, YBX2, MBOAT2, PTH1R, GOLM2,
MED27, GABRA2, TGIF1, SMC5, SH3GL1, NARS2, RAP1GAP2, H1-5, MEIS1, MORN1, CLXN, ASB9, ETFA, CST3, MKNK2, ZFP36L1, GPM6B, ARRDC1-AS1, PXMP4, GNB1L, FUBP3, TMEM254, FOXP2, XKRX, ACYP1,
MSANTD2, RPL37A, CDKN2A, PISD, FIRRM, UBE2NL, VSIG4, USP48, SH2B3, POMK, PRDM11, BPNT1, IFFO2, CDYL, GRIN2C, GTF3C1, C5AR1, TNFRSF11A, SIRAL2, KMT5B, IGSF10, CEP164, TOR1A, CPSF4L, C20orf144,
G6PC1, PPP1R14A, COQ3, PFDN1, FGF1, POMP, BCL2L12, KXD1, LRBA, SNCA, PCDHB10, USP5, PHLDB1, FAM180A, NSFL1C, SCN3A, ANKRD26, NR1I3, GPSM1, PEX2, ANKRD13C, USP7, ZNF345, H7C4H0, VPS29,
APTX, BIRC2, CACNA2D4, HES6, EEIG2, BCORL1, TM7SF3, TRDMT1, ACOT13, RERGL, HAUS4, KIF23, APLNR, MACROD2, EPHX2, NME6, BTNL9, IRAK2, TMEM94, ADAMTS9, IFNA8, FAM53B, YBEY, DHRS11, UCK1,
THBS1, SLAMF6, GYS1, OR5T1, PAK1IP1, GAL, SAAL1, ZNF180, TSPO, ATP5PB, CETN2, WASHC4, CHD5, MOSPD1, TRAT1, GOPC, SLC38A1, FAM120A, COQ5, ZNF263, ZNF132, SARDH, MICU2, PCCB, DIDO1,
ZNF579, PCNX4, KRT14, MKRN1, GPC5, DPM1, MCRIP1, MZT2A, DNAAF1, SUFU, ASIC2, TNFAIP1, PGM3, RAB29, ELK1, PCOTH, NABP2, DDX59, DCTN5, CHIC2, ARHGEF33, IL10RB, CASR, PRDM8, MRPL41,
SLC33A1, ANKRD6, TMEM130, TMEM204, ZNF296, FANCC, SLC5A10, SUCLG2, ZFYVE27, RBM8A, SOX9, GOLT1B, ADCK5, PTGFRN, WFDC1, NAMPT, IKZF4, LRRK2, MTUS2, GAPDH, CLEC18B, BACE1, ZNG1F, CRADD, IZUMO2,
IFIH1, ZMAT5, STMN1, BRWD1, NDST4, IFNA6, LRRC2, DEFB114, MAP3K13, GRP, CD74, H2BC13, PDE3A, LGALS1, PIPOX, CABP5, BNIPL, FRMPD1, PDCD5, AP1AR, CGREF1, TRIP6, VPS4B, BFSP1, CDH20,
IFNA1, MTHFD1L, FYN, SKA1, ARF1, GABRA6, ANO6, PHF3, ZNF711, KCNQ4, ST7, EFNB1, TXNRD1, PLXNB1, MRGPRD, EVC2, LNPK, PEMT, PRSS22, AGMAT, EFR3A, PGGT1B, SLC35F6, OR2T11, NIPSNAP2,
MXRA5, MAK, GEMIN8, MIF, ARAP3, SLC25A27, DENR, CYTIP, KCNK16, RSRC2, HOXA6, PLPP2, CYP4F11, SARAF, MS4A4E, DUOXA2, ANGPT4, ADRM1, RTL6, Q8NAS8, RPL17-C18orf32, ATP5IF1, GABRE, ARHGAP15, NODAL,
PRELID3B, ACER1, ENO1, TIMM17A, C1QTNF9, SLC38A2, CDIN1, ATRX, CHP2, FOXD4L1, COPS5, IFNA7, FXYD6, MAPT, CDC34, GOLGB1, ARFGAP2, RXRB, SRSF4, EIF2AK3, SLC2A4, APLF, TAB3, MAP1S, MBL2,
KIF1C, CXCR5, YIPF7, ACAD9, ZFAND2B, INO80C, TDRD5, TSPOAP1, UBAC2, ZMYND8, NCAPD2, NME9, VMA21, PUS1, MAF, TGFBR3, RBM39, GNG11, RBP1, DYNC2H1, GLRA4, GRM8, PRLR, PDCD1LG2, CERT1,
FOXJ2, RTRAF, AJAP1, FAM217B, OTUD7A, ZNF440, SPON2, FRMD4A, ETV4, TMLHE, SCAMP5, BARD1, CDC37L1, GTF2I, DIRAS3, SLC25A20, VPREB3, CRACR2A, ADRA1D, KAT2B, RSBN1, ENO2, FOXD4, AFF4, PRMT7,
TRIM21, ST13, ZNF404, EDEM3, PAFAH1B2, EVC, PAX1, GTF2E1, SF3A3, TARDBP, TRIT1, KCNE5, VSIR, TRIM42, CHRNA1, PIK3C2A, SRSF6, JTB, SLC39A8, CYLD, PDP2, GMEB1, AKTIP, COL7A1, H1-7,
RALY, RASSF2, KCND3, ZAR1L, PGRMC1, CCN4, HMGB1, KIF25, MSRB2, CA7, NME7, CORO2B, TANGO6, PRRG2, RNF148, HDAC4, PANK4, SFXN1, PRPF6, NME1, RBM34, AGPAT4, FMR1NB, TSTD1, ABR,
TMEM245, ARK2C, KCNC2, HARS2, CCSAP, FRYL, MARCKSL1, TBC1D3C, GRIN2D, KM-PA-2, RNF138, C9orf153, TRIM66, INTU, ALDH16A1, ATP5F1D, CSAD, DGKD, GSG1L, ANKMY1, MTCH2, TRIP13, BSPRY, KAT6B, TPX2,
PRR7, STXBP5, EIF2D, H2AC20, VWC2, LETM1, DAZAP2, DDX19B, DDO, ATP1A2, CCDC170, LIMK2, ATP6V1H, KDM1B, MRAP, VIPR1, ZFP90, MIGA2, EEF1A2, SHPK, SLMAP, H2BW2, RAD21, AMPD3, VKORC1L1,
TXNRD3, RPL32, KLRG1, CA11, ACOT6, SENP6, DEXI, F2R, TIMM9, EXOG, H6PD, ELSPBP1, TSGA10, PPTC7, CLDN4, CDHR5, SPSB1, CARS1, PTPRM, MAP6D1, NPFFR2, ENTPD2, ZNF599, LONRF1, SIT1,
OPA3, EDNRA, ENTPD8, KCNIP3, PLK3, SRRM4, OSBPL2, DNAH7, SAXO6, CAMKK1, BNIP1, ING5, ZNF549, TMEM151A, KSR1, APOA1, SUPT6H, LBP, FRY, FTSJ1, COQ8B, IL17RD, SLC35B3, PSMD6, PDLIM5,
LDB1, GLOD4, PSMA4, NAA15, NFYB, KIAA0513, H2AC17, TBC1D24, EFCAB13, CIAO2A, SMIM19, KCNMB1, C14orf39, SMIM23, ZNF527, SHTN1, C22orf23, AP3S1, GDNF, JADE1, LRRTM3, IWS1, IL1RAPL1, PHF11, ZNF462,
CEP20, GLYATL3, MRAS, DOCK8, KCNJ16, TARBP2, ANKRD33B, ZNF644, SPN, PROSER3, PGM5, KDM8, PTK2B, ADGRG5, THSD1, TYMS, TIMP4, C11orf68, ZFAND2A, ZNF417, DUSP23, CREBZF, DRAXIN, CMPK1, POTEH

Gene list: Parathyroid_gland
